BL9419 (KIAA1804)
Homo sapiens, Harmonizome dataset NURSA Protein Complexes

Set type: protein complex
Association: protein-protein complex associations by identification of protein in complex recovered using IP-MS
Measurement: protein complex by immuno-precipitation followed by mass spectrometry

Genes (109):
- MSH6 (mutS homolog 6)
- PCMT1 (protein-L-isoaspartate (D-aspartate) O-methyltransferase)
- UBAP2L (ubiquitin associated protein 2 like)
- RUVBL2 (RuvB like AAA ATPase 2)
- SPAG5 (sperm associated antigen 5)
- PRDX2 (peroxiredoxin 2)
- MAD1L1 (mitotic arrest deficient 1 like 1)
- NUCLEOLIN (nucleolin multifunctional protein)
- TBC1D15 (TBC1 domain family member 15)
- CCT8 (chaperonin containing TCP1 subunit 8)
- CDC37 (cell division cycle 37, HSP90 cochaperone)
- TRIP13 (thyroid hormone receptor interactor 13)
- H2BC3 (H2B clustered histone 3)
- MAP3K21 (mitogen-activated protein kinase kinase kinase 21)
- HLTF (helicase like transcription factor)
- AHNAK (AHNAK nucleoprotein)
- CCAR2 (cell cycle and apoptosis regulator 2)
- GTF3C3 (general transcription factor IIIC subunit 3)
- C4A (complement C4A (Chido/Rodgers blood group))
- TPX2 (TPX2 microtubule nucleation factor)
- NDRG1 (N-myc downstream regulated 1)
- EIF4A1 (eukaryotic translation initiation factor 4A1)
- PEX5 (peroxisomal biogenesis factor 5)
- HSPD1 (heat shock protein family D (Hsp60) member 1)
- RACGAP1 (Rac GTPase activating protein 1)
- NUMA1 (nuclear mitotic apparatus protein 1)
- SAMD1 (sterile alpha motif domain containing 1)
- TOP2A (DNA topoisomerase II alpha)
- FUBP1 (far upstream element binding protein 1)
- RUVBL1 (RuvB like AAA ATPase 1)
- HNRNPM (heterogeneous nuclear ribonucleoprotein M)
- PCBP1 (poly(rC) binding protein 1)
- MKI67 (marker of proliferation Ki-67)
- LARS1 (leucyl-tRNA synthetase 1)
- HNRNPK (heterogeneous nuclear ribonucleoprotein K)
- HSPA8 (heat shock protein family A (Hsp70) member 8)
- PCBP2 (poly(rC) binding protein 2)
- TUBA4A (tubulin alpha 4a)
- FEN1 (flap structure-specific endonuclease 1)
- NUDC (nuclear distribution C, dynein complex regulator)
- WRNIP1 (WRN helicase interacting protein 1)
- TMPO (thymopoietin)
- HPCAL1 (hippocalcin like 1)
- MTRES1 (mitochondrial transcription rescue factor 1)
- EMD (emerin)
- H2AC14 (H2A clustered histone 14)
- GTF2I (general transcription factor IIi)
- VIM (vimentin)
- PLA2G4A (phospholipase A2 group IVA)
- RFC2 (replication factor C subunit 2)
- LMNA (lamin A/C)
- DSP (desmoplakin)
- MTREX (Mtr4 exosome RNA helicase)
- TUBB2B (tubulin beta 2B class IIb)
- GCN1 (GCN1 activator of EIF2AK4)
- SPTBN1 (spectrin beta, non-erythrocytic 1)
- MSH2 (mutS homolog 2)
- RAD50 (RAD50 double strand break repair protein)
- HNRNPU (heterogeneous nuclear ribonucleoprotein U)
- TARDBP (TAR DNA binding protein)
- IARS1 (isoleucyl-tRNA synthetase 1)
- PTBP1 (polypyrimidine tract binding protein 1)
- RPL7 (ribosomal protein L7)
- RFC4 (replication factor C subunit 4)
- MLH1 (mutL homolog 1)
- TRIM21 (tripartite motif containing 21)
- RBBP5 (RB binding protein 5, histone lysine methyltransferase complex subunit)
- EEF1A1 (eukaryotic translation elongation factor 1 alpha 1)
- HSPA1A (heat shock protein family A (Hsp70) member 1A)
- YWHAG (tyrosine 3-monooxygenase/tryptophan 5-monooxygenase activation protein gamma)
- H4C1 (H4 clustered histone 1)
- FLNA (filamin A)
- ANLN (anillin, actin binding protein)
- IQGAP1 (IQ motif containing GTPase activating protein 1)
- DCD (dermcidin)
- HSPB1 (heat shock protein family B (small) member 1)
- EEF1G (eukaryotic translation elongation factor 1 gamma)
- SEPTIN9 (septin 9)
- MARS1 (methionyl-tRNA synthetase 1)
- SFPQ (splicing factor proline and glutamine rich)
- YWHAE (tyrosine 3-monooxygenase/tryptophan 5-monooxygenase activation protein epsilon)
- KHDRBS1 (KH RNA binding domain containing, signal transduction associated 1)
- TRIM28 (tripartite motif containing 28)
- HSP90AB1 (heat shock protein 90 alpha family class B member 1)
- TUBB (tubulin beta class I)
- ACTB (actin beta)
- TUBA1C (tubulin alpha 1c)
- SMC1A (structural maintenance of chromosomes 1A)
- FKBP15 (FKBP prolyl isomerase family member 15)
- EPRS1 (glutamyl-prolyl-tRNA synthetase 1)
- PPM1M (protein phosphatase, Mg2+/Mn2+ dependent 1M)
- HSPA6 (heat shock protein family A (Hsp70) member 6)
- RPS4X (ribosomal protein S4 X-linked)
- SEPTIN2 (septin 2)
- DDX17 (DEAD-box helicase 17)
- FHL3 (four and a half LIM domains 3)
- TUBB4B (tubulin beta 4B class IVb)
- YWHAB (tyrosine 3-monooxygenase/tryptophan 5-monooxygenase activation protein beta)
- RFX7 (regulatory factor X7)
- HSP90AA1 (heat shock protein 90 alpha family class A member 1)
- RAB37 (RAB37, member RAS oncogene family)
- EXOSC10 (exosome component 10)
- UBQLN1 (ubiquilin 1)
- CLTC (clathrin heavy chain)
- PARP1 (poly(ADP-ribose) polymerase 1)
- EFTUD2 (elongation factor Tu GTP binding domain containing 2)
- DNM1L (dynamin 1L)
- HSPA5 (heat shock protein family A (Hsp70) member 5)
- MATR3 (matrin 3)
